positive regulation of hematopoietic progenitor cell differentiation (GO:1901534)
Danio rerio, FishEnrichr library GO Biological Process GeneRIF Predicted zscore

Set type: genes predicted for the term from their co-expression with genes already linked to it

Genes (103):
ascl1b, atp2a1, boc, cav3, ccndx, cct2, cdh2, cdk1, cdon, cemip2, chrnd, col18a1a, col2a1b, col4a5, col4a6, crabp2a, cyp26c1, dbx1b, dla, dld, dtnba, efemp2a, epha4a, evx2, ewsr1a,
fbn3, fgfr2, fli1, fras1, frem1b, frem3, fzd2, fzd7a, gbx2, gfi1b, gli1, gli2a, gli2b, greb1, hapln1a, hgfa, hoxb1a, hoxb8a, hoxc9a, hoxd4a, iars1, igf2bp1, inppl1a, isl2a, jam3b,
lama1, lamb1a, lbx2, lrp5, lzts2a, mdka, med12, mef2ca, meis1b, meis3, meox1, myh10, mylpfa, naca, nes, net1, neurog1, ngs, nkx6-1, notch3, nr2f1a, pcdh18b, plod1a, quob, rapsn,
rpl22, rpl22l1, rpl3, rpl36, rpl5a, rps19, serpinh1b, shox, slit3, smad1, smo, smyd1b, smyhc1, sox21a, sox9a, stac3, tbx1, tfap2a, tmod4, tnnt2c, tnnt3a, top2b, unc45b, vdac2, yap1,
ybx1, zbtb16a, zfpm1
